Organism: Mus musculus
Source: miEAA, miRWalk GO mature

microRNAs (7):
mmu-miR-324-3p, mmu-miR-34b-5p, mmu-miR-136-5p, mmu-miR-181a-5p, mmu-miR-9-5p, mmu-miR-362-5p, mmu-miR-19b-3p

microRNA set: GO0016208 amp binding
